GO term: glucocorticoid biosynthetic process
Species: Danio rerio
Database: Gene Ontology annotations
Description: The chemical reactions and pathways resulting in the formation of glucocorticoids, hormonal C21 corticosteroids synthesized from cholesterol.
Identifier: GO:0006704
Synonyms: glucocorticoid anabolism; glucocorticoid biosynthesis; glucocorticoid formation; glucocorticoid synthesis
Parent terms: is a glucocorticoid metabolic process; is a steroid hormone biosynthetic process
Child terms with annotated genes: cortisol biosynthetic process (2)
Aspect: biological process
Evidence codes: IBA biological aspect of ancestor; IMP mutant phenotype; ISS sequence or structural similarity

Genes annotated directly (3):
- cyp21a2 (cytochrome P450 family 21 subfamily A member 2): acts upstream of or within, IMP PMID:28938470 | involved in, IBA
- cyp11a1.2 (cytochrome P450 family 11 subfamily A member 1, tandem duplicate 2): involved in, IBA
- star (steroidogenic acute regulatory protein): involved in, ISS

Further genes annotated to more specific terms (1):
fdx1b
